Set: Axoneme Assembly (GO:0035082)
Species: Homo sapiens
Database: Enrichr library GO Biological Process 2026
Set type: genes annotated to a Gene Ontology biological process
Resource: http://www.geneontology.org/

Genes (44):
- DNAAF19 (dynein axonemal assembly factor 19)
- CCDC40 (coiled-coil domain 40 molecular ruler complex subunit)
- DNAAF10 (dynein axonemal assembly factor 10)
- RP1 (RP1 axonemal microtubule associated)
- CFAP206 (cilia and flagella associated protein 206)
- DNAAF6 (dynein axonemal assembly factor 6)
- TTC12 (tetratricopeptide repeat domain 12)
- FOXJ1 (forkhead box J1)
- DNAJB13 (DnaJ heat shock protein family (Hsp40) member B13)
- DNAAF3 (dynein axonemal assembly factor 3)
- RSPH6A (radial spoke head 6 homolog A)
- DNAI4 (dynein axonemal intermediate chain 4)
- TTLL8 (tubulin tyrosine ligase like 8)
- STK36 (serine/threonine kinase 36)
- DRC2 (dynein regulatory complex subunit 2)
- LRGUK (leucine rich repeats and guanylate kinase domain containing)
- DNAAF2 (dynein axonemal assembly factor 2)
- RSPH4A (radial spoke head component 4A)
- RSPH9 (radial spoke head component 9)
- PIERCE2 (piercer of microtubule wall 2)
- CCDC39 (coiled-coil domain 39 molecular ruler complex subunit)
- RP1L1 (RP1 like 1)
- CFAP91 (cilia and flagella associated protein 91)
- SPAG17 (sperm associated antigen 17)
- CFAP74 (cilia and flagella associated protein 74)
- TTLL3 (tubulin tyrosine ligase like 3)
- SPAG1 (sperm associated antigen 1)
- DRC4 (dynein regulatory complex subunit 4)
- TOGARAM1 (TOG array regulator of axonemal microtubules 1)
- SPEF1 (sperm flagellar and cilia associated 1)
- HOATZ (HOATZ cilia and flagella associated protein)
- IFT56 (intraflagellar transport 56)
- SPAG16 (sperm associated antigen 16)
- CFAP46 (cilia and flagella associated protein 46)
- DNAAF11 (dynein axonemal assembly factor 11)
- LRRC23 (leucine rich repeat containing 23)
- HYDIN (HYDIN axonemal central pair apparatus protein)
- CPLANE2 (ciliogenesis and planar polarity effector complex subunit 2)
- DNAAF1 (dynein axonemal assembly factor 1)
- RSPH1 (radial spoke head component 1)
- DRC1 (dynein regulatory complex subunit 1)
- SPACA9 (sperm acrosome associated 9)
- JHY (junctional cadherin complex regulator)
- PIERCE1 (piercer of microtubule wall 1)
